Organism: Homo sapiens
Source: ChEA3 tissue library, heart
Content: genes co-expressed with the factor in samples of this tissue

Co-expressed genes (300):
OLFM2, ABHD12B, SCNN1A, ZSCAN10, FHDC1, DDX25, ZFR2, ARHGAP8, MFSD2B, ATCAY, KLK10, ZNF687, FUT3, EEF1A1P4, TDRD12, GNG3, RNASE10, C12orf76, TONSL, INPP5F, CACNA1B, ZNF114, RNF212, NFKBIB, CLCN2,
PSMG3, ACTG1P9, DEF6, SLC6A11, CD70, GMIP, MAP3K15, TSSC2, STAR, TRPV4, KLF2P4, AMDHD1, CCL28, SLC27A5, CNTN1, LAX1, RPSAP69, RPSAP5, ADISSP, HSP90AA2P, EVPL, ZNF585A, PKMP5, LIMK1, SPATA31C1,
MS4A4E, AK7, OTOG, NEK2, CFAP46, GAPDHP20, SHC1P2, RP11-331G2.6, RP11-1016B18.1, PATE1, CKAP2P1, PPP1R26P2, RP11-98P2.1, ARHGAP42P4, SLC25A38P1, KRT8P11, RAET1K, KRTAP5-5, DDX6P2, RP11-294C11.8, RP11-28O3.1, SIGLEC21P, OR7D1P, RP11-72M10.8, RP11-15H7.2,
OR11H6, OR14C36, AC009518.2, OPN1MW, AC007551.2, KRT76, RP11-160H12.3, DUX4L19, AGGF1P3, ZNF33CP, RPL21P135, GFRAL, TNRC18P3, UPP2, AC083899.1, KCNV2, USP9YP3, UGT1A10, TULP2, PDILT, RP13-130D24.1, ETF1P2, TSSK1A, SGO2, ANKRD36BP2,
RP11-270M14.1, DISP1, TP53AIP1, SULT1C4, UBASH3A, CPB2, RAET1E, FAM9B, KCNAB3, CHIAP2, RP11-52B19.10, SWSAP1, RP11-334E6.2, ACER3, C4orf36, FRMPD2B, PNPLA1, RPS11P6, SPATA21, FAM90A24, PSG6, CLLU1, SLIRP, RP11-820K3.3, SCML4,
PCDHA9, HMGB1P8, TTPA, KRT18P59, SLC9A4, AC008686.1, MTBP, ACBD7, TEX101, ZCWPW2, OTOA, KB-1980E6.2, SPC25, AP003068.18, RP11-402K9.1, RGS8, TGFA, FCGR3B, CNBD2, IKBKE, SLC26A8, GSDMA, GALR1, FAM161A, B3GALT1,
AP1S3, ARSK, SDR42E1, CFAP74, DYNC2LI1, RELB, ZNF419, CIROZ, IFT20, RIMKLBP2, MPZL3, ELAPOR1, IL1R2, RP3-499B10.3, CATSPERG, MZB1, FBXO24, PSTPIP1, MUC20P1, RP11-386I23.1, KCNC2, POLN, GCM1, MDS2, CXCL16,
ABCC2, CASP8, BRPF1, ANKMY1, NTRK3, NIBAN3, TREM1, SLC38A11, PLEKHD1, RP11-212P7.1, KCNJ10, TYW5, EMC4, MROH8, VRK2, SLC7A14, TSPAN19, KIF18B, P2RX3, RAP1GAP, CD101, CC2D1A, RPS6KA5, TAOK2, GALK2,
SEC14L6, TMEM191C, MMP8, MPPED1, MAP1LC3C, NOS2P3, WSCD1, SLC16A2, PRDM7, ZNF253, CAMK1G, SLC51A, STAP2, GPN2, RP11-526A4.1, TCF7L1, PRKD3, LRTOMT, ADH4, SMCR8, CCDC125, MAGIX, DCDC1, C16orf95, ABC7-42404400C24.1,
GCNT3, MUC13, AP1G1, PRELID3A, CTD-3105H18.18, CACNA1A, APOBEC3G, ARHGEF39, TENM1, RP11-586D19.1, SLC25A10, DLGAP1, ZNF765, KRT15, ZNF556, HLA-DQB1, ATP10B, YRDC, MGMT, BMP8B, HDDC3, SMOX, ST7L, SGK3, RP11-345J4.3,
CDH15, ZNF677, CINP, CTRL, FSD1, MANSC1, MRI1, ZNF724, C16orf89, RP11-451G4.2, TNFRSF9, THOC3, NEIL3, LY75-CD302, MKRN1, ERICH1, FRMPD1, CEP41, IL7R, TWIST1, SOX13, GSG1, CEP76, C1orf216, TSR3,
CD40, SANBR, IGSF1, TRIQK, SLC35E3, ADARB1, SIGLEC14, COQ7, RFC4, TAF8, TALDO1, INIP, HK3, PPP6C, TSPEAR, USP54, SDCCAG8, RP11-484L7.2, ANKRD36B, DHODH, RFLNB, SLC36A4, NAV3, C21orf58, PSMD12

Transcription factor: PRDM14 (PR/SET domain 14)
